Organism: Homo sapiens
Source: Harmonizome dataset GO Biological Process Annotations
Set type: biological process
Association: gene-biological process associations from curated gene annotations
Measurement: association by literature curation

Genes (39):
SHH, SYNC, ATXN3, DST, KRT9, ERBIN, SOD1, KRT71, ARHGEF28, KRT18, AGFG1, RAF1, GFAP, VIM, KRT25, VPS54, NEFH, PKP1, KRT17, KRT3, DSP, MTM1, BFSP2, CLN8, KRT20,
TOR1A, KRT74, INA, NEFM, ATP8A2, PKP2, KRT6C, PRPH, KRT14, SYNM, NEFL, NDEL1, KRT16, DNAJB6

Set: intermediate filament-based process
Any cellular process that depends upon or alters the intermediate filament cytoskeleton, that part of the cytoskeleton comprising intermediate filaments and their associated proteins. (Gene Ontology, GO_0045103)
Link: http://amigo.geneontology.org/amigo/term/GO:0045103
